GO term: sn-glycerol 1-phosphatase activity
Species: Candida albicans SC5314
Database: Gene Ontology annotations
Description: Catalysis of the reaction: H2O + sn-glycerol 1-phosphate = glycerol + phosphate.
Identifier: GO:0000121
Parent terms: is a phosphatase activity
Aspect: molecular function
Evidence codes: IBA biological aspect of ancestor

Genes annotated directly (1):
- RHR2 (glycerol-1-phosphatase): enables, IBA
